GO term: fibroblast growth factor receptor binding
Species: Caenorhabditis elegans
Database: Gene Ontology annotations
Description: Binding to a fibroblast growth factor receptor (FGFR).
Identifier: GO:0005104
Synonyms: FGF receptor binding; FGFR binding
Parent terms: is a growth factor receptor binding
Aspect: molecular function
Evidence codes: IBA biological aspect of ancestor; ISS sequence or structural similarity

Genes annotated directly (2):
- let-756 (Protein let-756): enables, IBA; ISS PMID:10597282
- rog-1 (IRS-type PTB domain-containing protein): enables, IBA
